BIOCARTA_EDG1_PATHWAY
Mus musculus, MSigDB 2026.2.Mm, BioCarta pathways

Phospholipids as signalling intermediaries. Sphingosine-1-phosphate (S1P) is an example of lipid messengers with both intracellular and extracellular functions. Intracellularly S1P regulates proliferation and survival; extracellularly S1P is a ligand for EDG1 (also known as S1P1). Activation of sphingosine kinase (SPHK), the enzyme that catalyzes the phosphorylation of sphingosine, increases cellular levels of S1P. Inhibitors of SPHK block formation of S1P and inhibit cellular proliferation induced by a variety of factors, including as an example platelet-derived growth factor (PDGF) and PMA. In a study using endothelial cells it was demonstrated that S1P induces activation of alpha-v and B3 integrins via RhoA. S1P also activates Akt via Gi and PI3K. The activated Akt phosphorlyates the Edg1 receptor on threonine 236 leading to the activation of Rac1 and subsequent signals leading to actin assembly, chemotaxis and lamellipodia formation. Edg1 stimulation also leads to the activation of the ERK signaling cascade resulting in anti-apoptotic reversal, proliferation and cell survival.

Members (20):
Pik3ca Prkcb Plcb1 Akt1 S1pr1 Rhoa Smpd1 Pik3r1 Itgav Adcy1 Smpd2 Mapk3 Prkca Asah1 Pdgfra Pdgfa Itgb3 Mapk1 Pik3cg Sphk1
